PAX5 REPRESSED
Homo sapiens, SignatureDB (Staudt laboratory)

Genes (68):
- ACADM
- ADAMTS10
- RGCC
- CCDC198
- CAPN5
- CCL3L1
- CCR2
- CD28
- CD47
- CMTM7
- CST7
- DGKD
- DHRS3
- DLX1
- DUSP5
- ELN
- EMB
- EMP1
- FCER1G
- FLT3
- FUT8
- FXYD5
- GLT8D1
- ADGRG3
- GRAP2
- GRIA2
- H1-0
- IFITM1
- IGF2
- JCHAIN
- IL17RA
- ITGAL
- KCNN4
- LCK
- LEPROTL1
- LILRB1
- LMO2
- LSP1
- LY6D
- MEF2C
- MYL10
- MYL4
- NCF4
- NOTCH1
- NUDT14
- PARP1
- PLIN3
- PPP1R1C
- PPP3CA
- SLC66A3
- PRSS16
- RAMP1
- RNF130
- SATB1
- SERPINB1
- SIGLEC17P
- SLC5A9
- SPCS1
- SPINT2
- SPTBN1
- STAT2
- TES
- SARAF
- TNFSF11
- TNNI2
- TRAPPC3
- TSPAN7
- VAV3
